Relations of Homo sapiens ANO3 in curated interaction databases, through Pathway Commons

ANO3 interacts with ASPM (IntAct/BioGRID) [PMID 26496610]; CTR9 (IntAct/BioGRID) [PMID 26496610]; HSPA5 (IntAct/BioGRID) [PMID 26496610]; RAPGEF2 (IntAct/BioGRID) [PMID 26496610]; RGMA (IntAct/BioGRID) [PMID 26496610]; SAR1A (BioGRID) [PMID 35844135]; SNX3 (IntAct/BioGRID) [PMID 26496610].